Gene set: cardiac cell fate commitment
Species: Homo sapiens
Database: Harmonizome dataset GO Biological Process Annotations 2025
Description: The commitment of cells to specific cardiac cell fates and their capacity to differentiate into cardiac cells. Cardiac cells are cells that comprise the organ which pumps blood through the circulatory system. (Gene Ontology, GO_0060911)
Link: http://amigo.geneontology.org/amigo/term/GO:0060911
Set type: biological process
Association: gene-biological process associations from curated gene annotations
Measurement: association by literature curation

Genes (7):
POU5F1, WT1, MESP1, WNT3A, ISL1, SOX17, ACVR1
